microRNA set: Wwc1
Species: Mus musculus
Database: miEAA, miRTarBase mature

microRNAs (1):
mmu-miR-362-5p
